HOXC5 (homeobox C5)
Homo sapiens, ChEA3 tissue library, brain

Content: genes co-expressed with the factor in samples of this tissue

Co-expressed genes (300):
RP11-834C11.12, RP11-421E17.4, RP4-673D20.5, FAM30B, OMP, CLUHP5, RP11-1217F2.9, COX6CP13, RP11-178D12.2, HOXB5, AL132640.1, RP11-666A8.11, ISL1, RP11-34H11.6, IL9RP4, AC019084.7, CNBD1, TMSB10P1, GK2, HOXA3, NELL1, HOXB6, ACTG1P23, HOXA5, ANXA10,
RXRG, RP11-758G22.1, HOXA1, GLRA2, RBP1, BMPER, MNX1, RP11-1259L22.2, RP13-685P2.7, HMGN1P28, VSX2, NECTIN4-AS1, DCX, AC107081.1, STMN2, SUB1P4, RP11-374M1.10, SKAP2, DUX4L46, SCML4, SPIN2B, MEIS1, UCP1, GIGYF2, HOXB3,
GFRA1, HOXB8, HOXD3, FBXW9, MLLT3, RP11-640N20.1, EIF2B2, ONECUT2, GRB2, RUNX1T1, GRIK1, PHACTR3, SHKBP1, COQ9, RP11-157L3.6, GNGT1, RP11-462H3.2, VPS8, HOXC4, SDR16C6P, NGFR, KIF26A, MLLT11, CATSPER3, UAP1,
BSPH1, SLC5A7, HOXB9, SLIT2, PLPPR1, AKR1C1, NREP, RP11-1017G21.3, AL355480.3, RIIAD1, RP11-463C14.1, CRTAC1, AC009977.1, AC009336.19, MEIS3P1, RP11-368M16.10, TCAF1P1, ACOT7, TMEM132E, XAGE2, CRIPAK, CRMP1, AC108448.2, PAFAH1B3, JAG2,
LLNLF-187D8.1, ZDHHC8BP, ECEL1, KCTD10, ELAVL4, MTND5P33, INA, C1QL4, MTND6P33, TMSB10P2, DAAM1, RP11-265D19.7, COX6CP17, FCF1P2, DAP3P1, AC011999.1, IGLV5-37, MARS1, UBE2G1, MYBPC2, RBBP4P6, YIPF1, SEMA3C, OR51J1, RP1-13D10.3,
NEFM, P2RX3, MXD1, RP5-1052M9.1, LRRC30, ELOCP20, RP1-281E18.1, RP13-444K19.1, HOXD1, TUBB3, EIF4A2P2, SLIT3, BLACE, SLC18A3, FIGNL2, AL022344.2, QPCT, DPYSL2, RP11-339D20.1, ISL2, SLC25A1, RP11-144M17.1, REEP1, CADM1, DCPS,
RP1-106C24.1, TUBA1A, RP11-768G7.1, PRSS42P, CTC-360J11.4, RP11-63A23.2, COX5BP8, RP11-295P9.13, NKX1-1, DUX4L45, LBH, ZMIZ1, RP11-157F24.1, MORN4, ATP5PO, CD19, GPR173, HIC2, TSG101, LHX3, RNF157, ABCA11P, AC008268.2, HOXC6, GOLGA2P4,
RP11-244E17.1, MMD, ELMO1, AC092170.1, CYP3A51P, RP11-548K12.13, TSPY14P, RNASEL, BACH2, MAP1B, SLC6A2, CDH12, AC144838.3, TMTC4, RBMS3, RP11-137N23.1, RP11-159F24.2, DYNC1LI1, WDR86, USP9YP5, EMC1, ITGAE, GAP43, TMEM88, GUSBP1,
HOXA4, UBA3, SIRT4, ELAVL2, PDLIM1, PHEX, APOBR, RPL34P6, UNC5C, LRRC37A12P, IGLON5, DPYSL3, CDRT4, DUX4L16, PEX11A, SLC44A5, GPC2, ANKS1A, TMSB4XP1, RAC1P7, RP11-807H22.5, GLRA1, ATP5F1C, NDUFA13, MPP3,
ZNF875, PSMB6, OR10V3P, MIPEPP3, LPAL2, RNF5, AC000041.10, PBX1, AGO1, ONECUT1, NRG1, CYB561, IGF1R, PBX3, SPRY3, VMA22, RP11-973N13.5, SCRT2, KIDINS220, MRPL45, EPS8L1, RP11-313H3.1, AQP11, COX4I1P2, TSSK6,
TUBB, POPDC2, TMPOP1, TRDC, KDM2B, LUZP6, RUBCN, ATP6V0B, TBC1D19, MAPRE2, RPRM, AC008914.1, OCIAD2, INKA1, LAMP5, ATAT1, C22orf42, NCAM1, CALM1P1, RP11-307O1.1, CDH26, SEPTIN6, ADAM1B, CACNA1H, RP11-544M22.13,
DPYSL5, CCT7, TAS2R46, HM190170.1, ASGR2, C10orf95, SLC24A3, CTD-3138B18.4, RPL23AP66, CTD-2503O16.1, NRP1, PRR19, LARP1B, RP11-411B6.6, MAPK12, TSHZ2, ZSWIM5, PDZRN4, MYT1, TSHZ1, KLHL42, FOLR3, TMCC1, GIP, SMIM35
